# Helq

Organism: Mus musculus
Source: miEAA, miRTarBase mature

microRNAs (2):
- mmu-miR-3099-3p
- mmu-miR-681
